Organism: Xenopus tropicalis
Source: Gene Ontology annotations
Aspect: biological process
Evidence codes: IEA electronic annotation

Genes annotated directly (1):
- mapkapk5 (mitogen-activated protein kinase-activated protein kinase 5): acts upstream of or within, IEA

GO term: stress-induced premature senescence
A cellular senescence process associated with the dismantling of a cell as a response to environmental factors such as hydrogen peroxide or X-rays.
Identifier: GO:0090400
Synonyms: SIPS
Parent terms: is a cellular senescence
